Gene list: GOBP_REGULATION_OF_ENDOPLASMIC_RETICULUM_UNFOLDED_PROTEIN_RESPONSE
Species: Mus musculus
Database: MSigDB 2026.2.Mm, GO biological process
Description: regulation of endoplasmic reticulum unfolded protein response
Exact source: GO:1900101

Members (31):
Abca7, Agr2, Akt1, Akt2, Akt3, Atad3a, Atf6, Atf6b, Bfar, Bok, Cops5, Crebrf, Ddrgk1, Dnajb9, Ern1, Ficd, Hspa5, Igtp, Nck1, Nck2, Pdia6, Pigbos1, Pik3r1, Ptpn1, Ptpn2,
Shisa5, Tmbim6, Tmem33, Ufl1, Wfs1, Xbp1
